# all-trans-retinyl-palmitate hydrolase, 11-cis retinol forming activity

Organism: Gallus gallus
Source: Gene Ontology annotations
Aspect: molecular function
Evidence codes: EXP inferred from experiment; IEA electronic annotation

Catalysis of the reaction: H2O + all-trans-retinyl palmitate = 11-cis-retinol + H+ + palmitate.

Genes annotated directly (1):
- RPE65 (RPE65, retinoid isomerohydrolase): enables, EXP PMID:25112876; IEA

Identifier: GO:0052884
Parent terms: is a retinyl-palmitate esterase activity
